Organism: Homo sapiens
Source: Harmonizome dataset Pathway Commons Protein-Protein Interactions
Set type: interacting protein
Association: protein-protein associations from low-throughput or high-throughput protein-protein interaction data
Measurement: association by data aggregation

Genes (20):
- ATG12 (autophagy related 12)
- ATG16L1 (autophagy related 16 like 1)
- ATG3 (autophagy related 3)
- ATG5 (autophagy related 5)
- CCDC12 (coiled-coil domain containing 12)
- CHUK (component of inhibitor of nuclear factor kappa B kinase complex)
- CNN3 (calponin 3)
- EDARADD (EDAR associated via death domain)
- GABARAP (GABA type A receptor-associated protein)
- IGHA1 (immunoglobulin heavy constant alpha 1)
- IGKV1-5 (immunoglobulin kappa variable 1-5)
- MAP1LC3B (microtubule associated protein 1 light chain 3 beta)
- MDH1 (malate dehydrogenase 1)
- PCDH18 (protocadherin 18)
- PLOD2 (procollagen-lysine,2-oxoglutarate 5-dioxygenase 2)
- PUM2 (pumilio RNA binding family member 2)
- SH3GLB1 (SH3 domain containing GRB2 like, endophilin B1)
- TECPR1 (tectonin beta-propeller repeat containing 1)
- TERF2 (telomeric repeat binding factor 2)
- TK1 (thymidine kinase 1)

Gene set: ATG16L2
autophagy related 16-like 2 (S. cerevisiae).  (NCBI Entrez Gene Database, 89849)
Link: http://www.ncbi.nlm.nih.gov/gene/89849
